Disease: autosomal recessive chronic granulomatous disease 1
Species: Mus musculus
Database: Alliance of Genome Resources disease annotations
Description: A chronic granulomatous disease characterized by autosomal recessive inheritance that has material basis in mutation in the NCF1 gene on chromosome 7q11.23.
Identifier: DOID:0070192
Synonyms: autosomal recessive chronic granulomatous disease cytochrome b-positive type I; CDG1; CGD1; CGD, autosomal recessive cytochrome B-positive, type I; chronic granulomatous disease due to deficiency of NCF-1; chronic granulomatous disease due to NCF1 deficiency
Parent terms: is a autosomal recessive disease; is a chronic granulomatous disease
Evidence codes: IEA electronic annotation; TAS traceable author statement

Associated genes (1):
- Ncf1 (neutrophil cytosolic factor 1): implicated, TAS (Ncf1<m1J>) PMID:10670582; TAS (Ncf1<tm1Shl>) PMID:7650482; TAS (Ncf1<tm1Hbd>) PMID:11733538; 1 more | implicated via orthology, IEA based on NCF1 (Hsa)
